GO term: maintenance of sister chromatid cohesion
Species: Drosophila melanogaster
Database: Gene Ontology annotations
Description: The process in which the association between sister chromatids of a replicated chromosome is maintained as chromosomes condense, attach to the spindle in a bipolar orientation, and congress to the metaphase plate.
Identifier: GO:0034086
Parent terms: is a cell cycle process; part of sister chromatid cohesion
Child terms with annotated genes: maintenance of mitotic sister chromatid cohesion (4)
Aspect: biological process
Evidence codes: NAS non-traceable author statement

Genes annotated directly (4):
- mts (microtubule star): involved in, NAS PMID:34297127; NAS PMID:34929720
- Pp2A-29B (Protein phosphatase 2A at 29B): involved in, NAS PMID:34297127; NAS PMID:34929720
- wdb (widerborst): involved in, NAS PMID:34297127
- wrd (well-rounded): involved in, NAS PMID:34929720

Complexes and other annotated entities (2):
- WRD-protein phosphatase 2A complex: involved in, NAS PMID:34929720
- WDB-protein phosphatase 2A complex: involved in, NAS PMID:34297127

Further genes annotated to more specific terms (4):
CG11788, Mau2, Nipped-B, Rbf
